Organism: Rattus norvegicus
Source: Gene Ontology annotations
Aspect: biological process
Evidence codes: IBA biological aspect of ancestor; IEA electronic annotation; IMP mutant phenotype; ISO sequence orthology; ISS sequence or structural similarity

Genes annotated directly (15):
- Abca1 (ATP binding cassette subfamily A member 1): acts upstream of or within, ISO | involved in, IEA; ISO
- Abca5 (ATP binding cassette subfamily A member 5): involved in, IEA; ISO
- Abca7 (ATP binding cassette subfamily A member 7): involved in, ISS; IBA; IEA; ISO
- Abcg1 (ATP binding cassette subfamily G member 1): involved in, IEA; ISO
- Abcg4 (ATP binding cassette subfamily G member 4): involved in, ISS; IBA; ISO
- Abcg5 (ATP binding cassette subfamily G member 5): involved in, ISS; IBA; IEA; ISO
- Abcg8 (ATP binding cassette subfamily G member 8): involved in, IBA; IEA; ISO
- Apoa1 (apolipoprotein A1): acts upstream of or within, ISO | involved in, IBA; ISO
- Apoa4 (apolipoprotein A4): involved in, IBA; IEA; ISO
- Apoa5 (apolipoprotein A5): involved in, IBA
- Apoe (apolipoprotein E): acts upstream of or within, ISO | involved in, ISS; IBA; ISO
- Cav1 (caveolin 1): involved in, IMP PMID:17499231
- Npc1: acts upstream of or within, ISO | involved in, IEA; ISO
- Npc2: involved in, IEA; ISO
- Tsku (tsukushi, small leucine rich proteoglycan): involved in, ISS; ISO

Genes annotated directly: acts upstream of or within, ISO (9):
Apob, Apof, Arv1, Card6, Comt, Fabp1, Lipa, Scp2, Spg11

Genes annotated directly: involved in, ISO (6):
- Apoc3 (apolipoprotein C3)
- Apoa2 (apolipoprotein A2)
- Abca8 (ATP binding cassette subfamily A member 8)
- Stx12 (syntaxin 12)
- Apoc1 (apolipoprotein C1)
- Apoc2 (apolipoprotein C2)

Genes annotated directly: involved in, IBA; ISO (4):
- Apom (apolipoprotein M)
- Scarb1 (scavenger receptor class B, member 1)
- Soat1 (sterol O-acyltransferase 1)
- Soat2 (sterol O-acyltransferase 2)

Shown not to apply (1):
- Abcg4 : involved in, ISO

GO term: cholesterol efflux
The directed movement of cholesterol, cholest-5-en-3-beta-ol, out of a cell or organelle.
Identifier: GO:0033344
Synonyms: cholesterol export
Parent terms: is a cholesterol transport
